GO term: maintenance of translational fidelity
Species: Escherichia coli K-12
Database: Gene Ontology annotations
Description: Suppression of the occurrence of translational errors, such as codon-anticodon mis-paring, during the process of translation of a protein using an mRNA template.
Identifier: GO:1990145
Parent terms: is a macromolecule biosynthetic process; part of translation
Aspect: biological process
Evidence codes: IMP mutant phenotype; NAS non-traceable author statement

Genes annotated directly (7):
- tsaB (N(6)-L-threonylcarbamoyladenine synthase, TsaB subunit): involved in, NAS PMID:22378793
- rpsD (30S ribosomal subunit protein S4): acts upstream of or within, IMP PMID:6757661
- rpsE (30S ribosomal subunit protein S5): acts upstream of or within, IMP PMID:1105158
- prfC (peptide chain release factor RF3): involved in, IMP PMID:22000017
- rpsL (30S ribosomal subunit protein S12): involved in, IMP PMID:17967466
- tsaD (N(6)-L-threonylcarbamoyladenine synthase, TsaD subunit): involved in, NAS PMID:22378793
- tsaE (N(6)-L-threonylcarbamoyladenine synthase, TsaE subunit): involved in, NAS PMID:22378793

Complexes and other annotated entities (1):
- YgjD-YeaZ-YjeE complex: involved in, NAS PMID:22378793
